Organism: Mus musculus
Source: Alliance of Genome Resources disease annotations
Evidence codes: IEA electronic annotation; TAS traceable author statement

Associated genes (3):
- Bscl2 (BSCL2 lipid droplet biogenesis associated, seipin): implicated, TAS (Bscl2<tm1Geno>) PMID:23680914; TAS (Bscl2<tm1.2Gliu>) PMID:24778225; TAS (Bscl2<tm1.2Gliu>) PMID:21551454; 1 more | implicated via orthology, IEA based on BSCL2 (Hsa)
- Pparg (peroxisome proliferator activated receptor gamma): implicated, TAS (Pparg<tm2(tTA)Yba>) PMID:17921248; TAS (Pparg<tm3(tTA)Yba>) PMID:17921248
- Srebf1 (sterol regulatory element binding transcription factor 1): implicated via orthology, IEA based on SREBF1 (Hsa)

Disease: congenital generalized lipodystrophy type 2
A congenital generalized lipodystrophy that has material basis in an autosomal recessive mutation of BSCL2 on chromosome 11q12.3.
Identifier: DOID:0111136
Synonyms: Berardinelli-Seip congenital lipodystrophy type 2; Berardinelli-Seip syndrome; Berardinelli-Seip syndrome type 2; Brunzell syndrome BSCL2-related; CGL2; total lipodystrophy and acromegaloid gigantism
Parent terms: is a congenital generalized lipodystrophy
